microRNA set: transforming growth factor beta receptor activity, type II (GO:0005026)
Species: Homo sapiens
Database: miEAA, GO Annotations indirect mature

microRNAs (1):
hsa-miR-335-5p
